# SV2C

Organism: Homo sapiens
Source: miEAA, miRTarBase mature

microRNAs (17):
hsa-miR-3613-3p hsa-miR-1301-5p hsa-miR-518f-5p hsa-miR-6856-5p hsa-miR-526a-5p hsa-miR-522-5p hsa-miR-517-5p hsa-miR-523-5p hsa-miR-6758-5p hsa-miR-519c-5p hsa-miR-6502-5p hsa-miR-519a-5p hsa-miR-520g-5p hsa-miR-519b-5p hsa-miR-518e-5p hsa-miR-518d-5p hsa-miR-520c-5p
